Organism: Acinetobacter baumannii AB5075
Source: iModulonDB, dataset precise139
Method: independent component analysis of an RNA expression compendium
Expression variance explained: 0.66%

Member genes:
- dnaJ (ABUW_0037): chaperone protein DnaJ [Post-translational modification, protein turnover,and chaperones]
- ABUW_0372: phage shock protein C [Transcription]
- prlC (ABUW_0443): oligopeptidase A [Amino acid transport and metabolism]
- ABUW_0469: hypothetical protein
- ABUW_0861: hypothetical protein [Function unknown]
- groS (ABUW_0917): chaperonin GroS [Post-translational modification, protein turnover,and chaperones]
- groL (ABUW_0918): chaperonin GroL [Post-translational modification, protein turnover,and chaperones]
- ABUW_0971: hypothetical protein
- uvrB (ABUW_1047): excinuclease ABC, B subunit [Replication, recombination and repair]
- ABUW_1119: peptidase S49 [Post-translational modification, protein turnover,and chaperones]
- ABUW_1526: hypothetical protein
- pepN (ABUW_1630): peptidase M1, alanyl aminopeptidase [Amino acid transport and metabolism]
- fxsA (ABUW_2299): suppressor of F exclusion of phage T7 [Function unknown]
- ABUW_2655: hypothetical protein
- ABUW_2665: hypothetical protein
- ABUW_2666: hypothetical protein
- ABUW_2702: hypothetical protein
- clpB (ABUW_2737): ATP-dependent chaperone ClpB [Post-translational modification, protein turnover,and chaperones]
- lon (ABUW_2865): ATP-dependent protease La [Post-translational modification, protein turnover,and chaperones]
- secB (ABUW_3371): protein-export chaperone SecB [Intracellular trafficking, secretion, and vesicular transport]
- leuA (ABUW_3405): 2-isopropylmalate synthase [Amino acid transport and metabolism]
- ABUW_3433: hypothetical protein
- hslO (ABUW_3513): heat shock protein 33 [Post-translational modification, protein turnover,and chaperones]
- htpG (ABUW_3581): chaperone protein HtpG [Post-translational modification, protein turnover,and chaperones]
- grpE (ABUW_3878): co-chaperone GrpE [Post-translational modification, protein turnover,and chaperones]
- dnaK (ABUW_3879): chaperone protein DnaK [Post-translational modification, protein turnover,and chaperones]

iModulon: RpoH iModulon
Function: iModulon containing various heat shock proteins, chaperones, and DNA repair genes identified by comparing to E.coli PRECISE 2.0 iModulome
Category: Stress
